Organism: Homo sapiens
Source: Harmonizome dataset HPO Gene-Disease Associations
Set type: phenotype
Association: gene-phenotype associations by mapping disease genes to disease phenotypes
Measurement: association by data aggregation

Genes (4):
- LBR (lamin B receptor)
- TBCE (tubulin folding cofactor E)
- GJA1 (gap junction protein alpha 1)
- MTAP (methylthioadenosine phosphorylase)

Gene set: patchy changes of bone mineral density
Patchy (irregular) changes in bone mineral density. These changes can either be patchy reduction or increase of mineral density as seen on x-rays. Depending on the pathomechanism and the underlying disease, these changes can either appear solely as reduction or increase or as a combination of both (patches of bone showing an increased density while others are affected by reduction of mineral density). (Human Phenotype Ontology, HP_0010658)
Link: http://compbio.charite.de/hpoweb/showterm?id=HP:0010658
